mitochondrial membrane
Arabidopsis thaliana, Gene Ontology annotations

Either of the lipid bilayers that surround the mitochondrion and form the mitochondrial envelope.

Identifier: GO:0031966
Parent terms: is a organelle membrane; part of mitochondrial envelope
Child terms with annotated genes: mitochondrial outer membrane (75); mitochondrial inner membrane (275)
Aspect: cellular component
Further genes annotated only to more specific terms: 311
Evidence codes: EXP inferred from experiment; IBA biological aspect of ancestor; IDA direct assay; IEA electronic annotation

Genes annotated directly (43):
- EMB1467 (NADH-ubiquinone dehydrogenase): located in, IDA PMID:16407270
- PMD1 (Tropomyosin-like protein): located in, IDA PMID:22147290
- CB5-A (cytochrome B5 isoform A): located in, EXP PMID:17322552; IEA
- AT1G07030 (Mitochondrial substrate carrier family protein): located in, IDA PMID:31850005; IEA
- AT2G02050 (NADH-ubiquinone oxidoreductase B18 subunit): located in, IDA PMID:16407270
- AT5G13430 (Ubiquinol-cytochrome C reductase iron-sulfur subunit): located in, IDA PMID:11870776
- AT4G16450 (NADH-ubiquinone oxidoreductase): located in, IDA PMID:16407270
- UBP27 (ubiquitin-specific protease 27): located in, IDA PMID:24707813
- At2g07695: is active in, IBA | located in, IEA
- AT1G67350 (NADH-ubiquinone oxidoreductase): located in, IDA PMID:16407270
- mSFC1 (Mitochondrial substrate carrier family protein): located in, IDA PMID:32329787
- AT2G33220 (GRIM-19 protein): located in, IDA PMID:16407270
- AATP1 (AAA-ATPase 1): located in, EXP PMID:21359673; IEA
- GAMMA CA1 (gamma carbonic anhydrase 1): is active in, IBA | located in, IDA PMID:16407270; IEA
- AT4G00585 (uncharacterized protein): located in, IDA PMID:16407270
- GAMMA CA3 (gamma carbonic anhydrase 3): is active in, IBA | located in, IDA PMID:16407270; IEA
- AT1G06710 (Tetratricopeptide repeat (TPR)-like superfamily protein): located in, IDA PMID:23658225
- AT1G07025 (Mitochondrial substrate carrier family protein): is active in, IBA | located in, IEA
- AT2G27730 (copper ion binding protein): located in, IDA PMID:16407270
- CDF1: located in, EXP PMID:16192270; IEA
- MEE4 (GRIM-19 protein): located in, IDA PMID:16407270
- AT2G47690 (NADH-ubiquinone oxidoreductase-like protein): located in, IDA PMID:16407270
- AT1G14450 (NADH dehydrogenase (ubiquinone)s): located in, IDA PMID:16407270
- PECT1 (phosphorylethanolamine cytidylyltransferase 1): located in, IDA PMID:37058128
- PLDALPHA1 (phospholipase D alpha 1): located in, EXP PMID:11706190; IEA
- AT2G31490 (neuronal acetylcholine receptor subunit alpha-5): located in, IDA PMID:16407270
- AT2G07695 (Cytochrome C oxidase subunit II-like, transmembrane domain-containing protein): is active in, IBA | located in, IEA
- cox2 (cytochrome c oxidase subunit 2): is active in, IBA
- AT2G35790 (uncharacterized protein): is active in, IBA
- GLDH (L-galactono-1,4-lactone dehydrogenase): located in, EXP PMID:18799460; IEA
- GAMMA CAL1 (gamma carbonic anhydrase like 1): is active in, IBA | located in, IDA PMID:16407270; IEA
- AT5G13440 (Ubiquinol-cytochrome C reductase iron-sulfur subunit): located in, IDA PMID:11870776
- GAMMA CAL2 (gamma carbonic anhydrase-like 2): is active in, IBA | located in, IDA PMID:16407270; IEA
- GAMMA CA2 (gamma carbonic anhydrase 2): is active in, IBA | located in, IDA PMID:16407270; IEA
- RBL12 (RHOMBOID-like protein 12): located in, EXP PMID:18543065; EXP PMID:22738221; IEA
- AT1G49140 (NADH dehydrogenase ubiquinone 1 beta subcomplex subunit 10-B-like protein (Complex I subunit NDUFS6)): located in, IDA PMID:16407270
- CIB22 (LYR family of Fe/S cluster biogenesis protein): located in, IDA PMID:16407270
- AT2G30160 (Mitochondrial substrate carrier family protein): is active in, IBA | located in, IDA PMID:31850005; IEA
- AT5G24650 (Mitochondrial import inner membrane translocase subunit Tim17/Tim22/Tim23 family protein): located in, EXP PMID:17098851; IEA
- PGP1 (phosphatidylglycerolphosphate synthase 1): located in, EXP PMID:12609031; IEA
- AT3G18410 (NADH dehydrogenase ubiquinone 1 beta subcomplex subunit 10-B-like protein (Complex I subunit NDUFS6)): located in, IDA PMID:16407270
- AT1G02410 (cytochrome c oxidase assembly protein CtaG / Cox11 family): located in, IDA PMID:26734017
- AT5G52840 (NADH-ubiquinone oxidoreductase-like protein): located in, IDA PMID:16407270

Genes annotated directly: located in, IEA (62):
ABCI5, AT1G74360, AT2G07697, At2g07697, AT2G07707, AT2G07718, At2g07718, AT2G07719, At2g07719, AT2G07722, At2g07722, AT2G07739, At2g07739, AT2G07751, AT2G19680, AT3G05550, AT4G00290, AT4G14145, AT4G15010, AT4G26210, AT4G29480, AT5G13610, AT5G27760, AT5G37530, AT5G39410,
AT5G51970, AtMg00040, AtMg00140, AtMg00150, AtMg00670, AtMg00690, AtMg00910, AtMg01020, AtMg01090, AtMg01200, AtMg01260, AtMg01350, AtMg01370, ATP4, atp8, atp9, BAT1, CAT3, ccb206, COX10, DEG11, DEG4, FRO3, FRO8, LETM1,
LETM2, MGT5, MOT1, nad4L, nad6, NDT2, RBL14, RBL6, RRG, SAMC1, SQE2, YMF16
